Organism: Homo sapiens
Source: TargetScanHuman 8.0
Method: default predictions from seed matches in 3' UTRs; a lower score predicts stronger repression

Cumulative weighted context++ score -0.4 or lower (275):
VAMP3, TBX22, DDX3X, F11R, MITF, UNC119B, CEBPA, RYR1, SGK1, SLC30A2, HECTD2, PTBP1, PRPS1, PPP1R13L, ASPA, CTSH, LPP, PTPN9, RTL8C, QSER1, CD164, CC2D1B, B4GALT1, SLC35G1, RBMS1,
CCDC86, CERS2, ASCC2, PLEKHF2, CNEP1R1, AL626787.1, TMED1, CTDSP2, IL11, LCOR, PDCD6, CASQ2, MDK, COL4A1, APEX2, RBM33, SLC16A13, KLHL24, ZNF449, PGF, DHRS1, GGA2, JADE1, SRSF6, CRYBG3,
LRRC58, SMARCAD1, SLC50A1, SNTB2, SLC17A5, CREBRF, RARG, GSTK1, PTPN12, CCDC177, FPGS, TFEB, MCUR1, PGM1, TMEM109, ECI2, FRMD8, DDX6, PTBP3, SLC26A2, DLX5, RAB3D, DUSP15, PPFIBP2, PTTG1IP,
ARPC1B, FRMD4B, THAP2, YJU2B, CHIC1, AP1M2, NECAP2, ITGB1, CTDSPL, GXYLT1, PCDH8, WASF2, RAB27A, SLC16A1, CTNND1, ZSCAN22, TTC7A, SMOX, LHX2, MAP3K2, SLC38A12, CHSY1, SNTA1, SPOPL, MYZAP,
ALG2, TMEM134, MARVELD1, GATA6, SLITRK6, LAMC1, CHP1, EVI5, CPT1A, POLR3G, SLC35F5, SDF2L1, SPPL2A, RAB11FIP1, C4orf46, MANBAL, RRAS, SNX18, PGRMC2, RFFL, VSTM4, VPS35, GINM1, RNF128, CBX2,
RASSF5, EPS8, HRCT1, GMCL1, VIM, CSPP1, TSC22D4, EDEM1, DIPK2A, ITGB3, LRRC57, KCNK2, PIM3, SOX8, NIBAN2, AKAP19, SLC10A7, OVOL2, FLOT1, SFT2D2, SUMF1, SHPK, STT3A, PRRX1, PAQR9,
MAGT1, SNAI2, APLN, SEPTIN10, APH1B, TBX19, SH3PXD2A, KIAA1671, MAP2K4, RFX4, GPAM, ATP6V0E1, KIF13B, FBXO38, CD151, SERTAD2, C3orf38, CTDSP1, PARP16, TRIM45, VAT1, CBL, CTNS, SLC30A7, CRTC3,
TUB, BMP6, ATP7A, PLP2, FOXQ1, IQGAP1, FAR1, C11orf87, FLOT2, CYB5A, SCAMP2, SLC31A2, USP45, PIM1, RAD51L3-RFFL, USP2, DMRTA1, TMEM256-PLSCR3, NFIB, ZKSCAN4, VPS37C, KCNK10, LHX9, TCTA, SHC1,
SMAD5, GALNT10, TTL, LMAN2L, RYK, RWDD4, MAPK14, RHOG, GPT2, TMEM128, TSPAN15, DNAJC1, PNPLA2, ZKSCAN8, PECR, PIK3C2A, MSRA, MIB1, GNG2, GNG10, EYA4, RNPEPL1, ACADVL, STOM, EML6,
SUSD6, LRRC1, G3BP1, BLOC1S6, KANK1, MXD1, OAF, DNAJC25-GNG10, ELK3, CXADR, PLOD3, RAD17, SERTAD4, LYSMD3, SERINC2, TOR3A, PI4K2B, NME4, LITAF, EPHX4, PHF19, SIX4, IAPP, SLC7A2, APBA3,
MAN2A1, FAM133A, RNFT1, FZD4, TEAD1, PROX1, RAB34, ACAA2, AMMECR1, MYORG, QKI, PTBP2, EIF3B, NFATC1, TARBP1, DNAJC25, RELA, PAQR8, SERP1, ASPNAT, SLC9D1, SBNO2, SORD, MORC4, RSRC2

Score from -0.4 to -0.2 (705):
ELMO2, HP, ABCC4, KIF26A, MAML1, FGD5, VSNL1, TNFSF11, RNF216, KLF4, PLCB1, CHD1, EDRF1, KIF16B, ELF3, ATMIN, SELENOI, NRAS, TET1, GRIA2, GNAL, DENND6A, MTM1, TRAF6, DLL4,
TRABD, P4HA2, E2F3, ZDHHC2, FNIP2, LEMD3, XPO4, CIBAR2, GCDH, MYCBP, FAM171A1, TCF4, FAM76B, ATP1A1, NRCAM, CEP43, RNF213, FAM76A, SLC12A9, LIPE, PRKAG2, ARHGDIA, HOXA5, GCH1, LAD1,
ATXN1L, ULK2, GSN, PAPSS2, XRN1, GPD2, MYLIP, SIGMAR1, FSBP, ARL10, CNOT11, AKAP6, ARFGEF3, MSRB1, POGLUT1, EFNB1, SMARCC1, PRDM13, BCL11B, ICE1, TMEM150A, PCDH1, CNN3, ARHGAP39, HTATIP2,
HIPK1, SP7, NUMA1, AHRR, FXR1, FBXL4, ZFP36L2, HBP1, UBR2, SLC25A37, TRMT10A, SLC71A2, MYRIP, SNAP29, ANXA7, ROR2, RNF135, CALU, NYNRIN, SUCLG2, ACAN, SP1, STK26, ALKAL2, ATP6V0A2,
ZNF420, ZXDC, HSPB8, TAMALIN, IPCEF1, NEURL1B, CALCOCO1, MYRF, ICE2, MOB1B, CYBRD1, KPNA3, NDFIP1, TLN1, DRAM1, RNF141, ROCK1, RPS6KA4, SPINDOC, SLC25A39, DHCR24, RDH10, FAM133B, PAM, PEX19,
ELOVL5, ANXA5, MID1IP1, ERN1, TMEM26, BTG2, CAPNS1, FSD1L, SEMA6D, ZBED3, GTF2A1, CLMP, GFPT2, CACUL1, SYT14, COTL1, USP38, SLC66A3, RHBDF1, ZBTB11, FAM117A, PKN2, JAG2, EPHA2, TPST2,
NFATC2, PML, FMR1, RANBP10, FRRS1L, KAT7, E2F5, AXIN1, TRIM11, RAB38, NEUROG3, CHRD, MCU, GALNT12, TXNRD1, PEA15, SLCO4C1, SLC39A9, RAP2B, PLEC, DNMT3B, ABHD5, OSBPL7, ADAM19, VAMP7,
PRKAA2, GNA13, FCHSD2, PIK3CA, ARL5B, OSBPL3, ARHGAP19, SPRY3, BCL2L11, ZBTB35, PPM1F, ZBTB16, CLOCK, RREB1, ZNF451, TMEM260, CMPK1, PTDSS1, PLEKHG3, RASSF3, NOL4, TDRP, UBN1, TRIP10, USP48,
ELAPOR2, NRP1, MLXIP, RASD2, NEBL, SALL4, CACFD1, NR3C2, KIAA1958, ETV3, INO80C, TOMM34, TSHZ1, SLC48A1, SLC29A1, SNX30, UBXN1, GAMT, TMEM63C, DCUN1D1, TMEM184B, SMCO4, BCL6, HEXIM1, RAB22A,
SEC61A2, ANKIB1, RBCK1, CREB3L2, ITSN2, INSM1, CCND2, SFRP5, FAM171B, SLBP, AMOT, ARID5B, TSKU, NXT2, ST8SIA2, CDH2, POC1B-GALNT4, RHOU, PTPN11, HIC1, ARHGEF1, ANKRD27, ANKRD44, REEP1, TRAM2,
CLCN6, BCL7A, ZNF275, CHODL, VCAN, PALM, DAB2, PIK3IP1, MYO10, CHIC2, RNF144A, USP1, TWSG1, AK2, RRBP1, B4GALNT3, ARK2C, RCAN1, C9orf72, PLIN3, SORCS1, FKBP15, LDLRAP1, NAP1L3, UBXN2A,
EDNRB, PSEN1, GPR37, KCNQ3, AKT1S1, MYO1E, XYLT1, CNKSR3, QSOX1, TRIB3, TBC1D20, RPS6KA1, ABHD3, ARHGEF17, MOCS1, PTPRZ1, NR3C1, PCDH7, RFX1, LCLAT1, SH3BP5L, PGM2L1, ZNF219, DENND2B, ADNP2,
MDGA2, TRIM39, RBM24, CTXN1, RFX3, METAP2, PCYOX1, UNC5D, GLRB, GLI3, ATCAY, CLEC14A, PHACTR2, PRPF38B, SUCO, PDXK, P4HA1, EGR1, FAM219B, OVOL1, TBC1D9B, KIAA2013, TSC22D1, SCD, NXN,
HDAC4, KCNA1, CALCB, FRS2, REEP3, FAM199X, PLAG1, STEAP3, ZNF772, HIVEP3, LRFN1, TNRC6B, CHST14, ITPRID2, PRKD1, SOS2, FCHO2, BMPR1A, ETS1, INSIG2, TP53INP2, OSBPL10, HEATR1, PADI2, GZF1,
SHC4, CPNE3, SURF4, NIPA1, RRAGD, IL17RD, RNF114, PARP9, RALGDS, SEPTIN9, CARNMT1, GABRQ, PLD5, DNM2, PEMT, KCNN3, VEZF1, MEF2A, PALLD, GRB2, HOXB1, CAV1, C1GALT1, ITPR3, MGAT5,
ZFP36L1, NKRF, RALGPS2, DUSP3, PITPNA, SNCAIP, GLIS2, TMEM143, NAP1L1, SLITRK3, MYO5B, SNX6, FAM163A, FAM174B, KCNS2, ANTXR2, MTR, IRF2BPL, SOCS5, RIMBP2, JAM2, MYH9, MBOAT2, SLC35F3, RAPGEF1,
ZCCHC24, PDE12, ANXA4, ARHGAP32, TFAP4, SAMD4A, PLEKHM3, ITGA7, LMO4, SPATA13, NCOA4, RPIA, PAPOLG, GIT2, SPOCK3, ZFR2, RBL1, SGMS1, TMEM267, HIVEP1, FXR2, ATP2B4, NUP210, RELCH, ITM2C,
STRN, CDH9, MYH11, LMAN1, WDR81, ALDH9A1, EGR2, SLC15A4, RHOQ, SVIL, THUMPD1, SCN4B, ECE1, POC1B, STX2, AGPAT5, TAOK1, C2orf69, SFT2D3, TMOD2, ZNF503, PRKG1, SLC22A5, AKT2, CDCP1,
AHR, SRGAP1, PIP4K2C, NR4A1, CPOX, PUS7, UBE2O, WDR44, SPRED1, SAMD12, VDR, MYH10, ZNF213, NRG1, TDG, FBXO27, RAB29, ZNF432, FAM53B, CCND3, STK35, DSG2, SPTLC1, RETREG1, KLHL27,
BARX2, SLC12A2, ZKSCAN3, DSC1, MKX, GAS1, KLF6, FOXN1, ZBTB41, LIX1, EYA2, LRCH4, CBLN4, CGN, YEATS2, CHST1, MINAR1, G3BP2, THOP1, BCKDHA, CTC-435M10.3, IRGQ, HIVEP2, TSEN54, CPD,
INF2, NFIA, ATL3, ZNF25, SGPP1, OGFOD3, LMF2, GCNT4, PPP1R3B, RCOR1, KLLN, ZNF189, IQGAP2, RNF125, TFCP2L1, CAND2, RAB11FIP5, LPCAT3, PLCXD3, CDC42EP3, KDELR2, CDK4, CLEC1A, DAPK1, ZMAT3,
RALBP1, ALDH1L2, PLEKHF1, THBS2, ARRDC1, SLC9A9, CYS1, TFRC, MTMR6, TPCN2, CCNY, HIPK3, SH3GL3, SCAMP4, TCF3, SLC35A4, GPR26, SLC9A2, UBE2G1, UBE2G2, AGBL4, DNAJB14, CLIC6, PDE4B, FURIN,
FOSL2, SGPL1, AMOTL1, ITPRIPL2, PLXNB2, WIPF2, STARD7, KLF13, AIF1L, UBE2B, RPH3AL, ORC2, TOM1, NRP2, TJP2, ZNF608, STK38, YY1, MYADM, ZNHIT6, FAM81A, NID1, FAM234A, NFIC, CAPN6,
STK36, BMF, EAF1, MTMR10, MLEC, AK3, CRAT, NAPEPLD, ZNF687, EMC10, VPS37B, ZMPSTE24, SH2D5, ST8SIA4, AIDA, PHF6, NFIX, CPEB1, MAP3K1, PLEKHH1, SLITRK2, HADHA, SLC44A5, CDC14A, ARFIP1,
JAG1, GALNT9, SLC7A1, ZNF614, FNDC10, ATF7IP, KIRREL1, KIF2A, IMPACT, PLXNA3, UBN2, IRF1, USP14, FSTL5, SPECC1L, ST3GAL1, PUS3, RAD54B, SREK1, PALS2, TYK2, HADH, SDK1, TPD52L2, SLC31A1,
ZNF2, AMMECR1L, MCF2, SLC7A14, YME1L1, KPNA4, SH2B3, IPO8, IFT56, VPS4B, CDH4, NSUN2, NEK9, TMEM45B, SEMA5A, DDX3Y, TMEM129, SGCZ, TMEM87B, AC012215.1, MACO1, USO1, DACT1, SLC25A30, CAPN1,
ENPP4, CASC3, DCAKD, LIMD2, TMEM117, RYR3, LEMD2, NKAP, NUDCD2, NHLH1, ITPKB, DLX3, RTL8A, SLITRK4, PHIP, SLC34A2, DCAF16, PPP1R3D, ANO5, IFFO2, DLX2, SLC18A2, TYSND1, ENDOD1, REEP2,
EIF4EBP2, CACNA2D1, MIGA1, SERTAD3, AP3M1, RNF19A, PPIF, POFUT3, TIA1, KCNA6, NEGR1, RHOA, TRPS1, RAVER1, SLCO5A1, NAP1L5, TEX261, PTPRQ, KIF3A, SLC5A3, LIF, PTPRJ, ZNF784, ADAMTS20, UPF3B,
LNX2, ARHGEF37, ADAMTS14, ADCY9, LMO3

Score weaker than -0.2, or not scored (838):
SLC41A2, SUV39H2, NPTN, SYPL1, RP11-766F14.2, CD82, PTPRD, SNTG1, WIPI2, ATP11A, STAT3, VKORC1L1, PRR14L, SOS1, XKR6, CSDE1, DCAF5, CDK13, MON2, BAHD1, TSHZ2, DCAF7, PAPPA, XPO5, TLE4,
PTPN4, RAPH1, FZD8, PCDHA11, ZDHHC20, MAPKAPK2, KPNB1, VAT1L, TENM1, NR4A3, NUP58, FBXO36, KCNJ6, ANKLE2, PCDHA6, RALGPS1, ITPRIP, OSBP, DCAF12L1, PAN3, NCAM2, TOX, LIMS1, PCDHAC2, BID,
SDC4, KCNQ5, THSD7B, MYPN, RRM2B, MEMO1, MAPK4, NWD2, HEBP2, SLC4A8, ALCAM, SLC4A7, TOR1AIP2, LIN28B, CELSR1, USF3, LRRFIP2, MYB, LPCAT2, C1orf21, VLDLR, SUGT1, DGKE, SAP30L, SBK1,
NUDT4, CDR2L, ELL2, SMURF2, SPAG9, SMPD3, VAMP4, SLC33A1, SNF8, CTSZ, ZBTB6, PDE4D, PCDHA5, PANK1, ZBTB20, PRLR, TACC2, ZNF148, LZIC, ARGLU1, LUC7L2, PTGR3, FAM177A1, RASGEF1A, RTCB,
GPC1, LIMCH1, GAPVD1, KLF15, CDK18, PRRC1, PDZD2, FAM78A, PRDX6, TMEM178B, SLC25A20, GPR50, SNIP1, KLHL17, CDYL2, CAPN2, ADAM22, MTX3, COPZ1, NPLOC4, GALNT1, HDAC5, AKAP13, CSTF2, STRN3,
KATNBL1, ONECUT3, MMD2, FBXO42, DPYSL5, GLTP, SSPN, KPNA1, HLF, ARIH1, TANC2, SH3RF3, MPZL1, FAM204A, UHMK1, FRAS1, NDST1, SLIT1, VANGL2, GAS2, TTPA, SLF2, SEPTIN11, FLRT3, MTDH,
GJA9, COLGALT1, DDI2, ARHGEF4, ADCYAP1, OSBPL8, MYNN, CLVS2, UAP1L1, SP2, APBB2, SRGAP3, AMPD3, ACHE, ENY2, TLE5, MARCHF7, HIP1, TGFBR1, EHD3, NHLRC2, USP30, SPRY2, MED26, MRE11,
SOX12, RYR2, TMEM50B, VCF1, NDFIP2, TMEM41A, MIDEAS, GPM6B, WDR48, PCDHA12, OXSR1, CCDC71L, NUDT3, YOD1, GABRB3, ENOX1, TADA2B, UBE4A, INTS12, IKZF2, PPP2R5E, JAGN1, ZNF546, ACSL1, GLCE,
SPRY1, MPC1, PALM2AKAP2, ZNRF3, COL12A1, SSH1, EEF2K, FNBP1L, SESN3, ZHX3, SESTD1, C21orf91, FBXO30, CRKL, SLC16A14, TET3, SLAIN2, THUMPD3, EML5, LONRF1, KRR1, TMEM248, FGF14, SASH1, ASB1,
DDA1, GK5, ELOC, PEG3, AFF1, PCDHA13, COBLL1, ZNF292, ZRANB2, PHKA1, MAU2, RAP2A, MSL2, TMEM245, LRP6, CLDND1, GRIN3A, AFF4, SDAD1, ZNF704, RALA, ZDHHC8, EYA1, GABRB1, IGF2BP1,
PPARGC1B, SLC30A4, PCSK6, SETBP1, USP49, AK4, TRAPPC10, KCTD12, MTF1, STOX2, SLC44A2, TMEM168, CCDC88A, SLITRK5, BTBD7, SLC2A13, RNF217, EPN2, P2RX7, CNIH4, BCL9L, SHISA9, GJC1, MAT2A, TBC1D1,
DTNA, PDE4A, RAB9B, DAAM2, SHANK2, PTPN1, ANXA11, RAB14, QDPR, GPATCH8, GALNT4, HEATR6, RBM23, RLIM, ALDH6A1, SHC3, EPHA10, KCNMB4, SEPSECS, CACNB4, BICD2, NCMAP, PCDHA8, AGPS, RPS6KB1,
NCKIPSD, PCDHA2, GMPR, GALNT13, TENT4B, SGSM2, OGFRL1, FBXO28, UBTD2, CNTNAP5, SHISA7, ABL2, ACTN4, CTC1, ONECUT1, SGCD, THRB, CDC73, DCLRE1C, SIK2, ACVR2B, CNTN4, ANKFY1, DENND4C, SH3RF1,
DYRK1A, B3GLCT, PABIR2, METTL16, IPO11, MAPRE1, XKR4, TRMT6, CASKIN1, GAREM2, AGO1, SVIP, RAB43, WIPF3, YIPF6, MATCAP2, DAP, MYO5A, ETNK1, DGKH, SLC35E2A, LRRC3, LANCL3, GNAI1, ICMT,
DICER1, LARP4B, EZH2, SLC6A5, AGO3, FBRSL1, JAZF1, ESYT2, MAP7, RAPGEF2, NTNG2, DENND11, ACTR8, OLFM3, N4BP2L2, GABPB2, DIAPH2, DCUN1D3, SEC22C, BRWD3, ANKRD13A, FSTL1, RBMS3, FKBP1B, RASSF8,
PXMP4, LPIN1, ZBTB39, PIAS1, AP1G1, PAX3, CEP85L, RXRA, UBR7, EIF2S1, MAPK1, BCL2L13, EFHC1, EFCAB14, PIEZO2, CNOT1, ZNF706, CMTM4, GDAP2, MACROD2, FAM222B, HIF1AN, ESS2, MAP3K3, TECPR2,
ANGEL1, PAFAH1B1, EXTL2, RERE, LRRC7, CSTF3, FMC1-LUC7L2, CNTN1, EFNB3, MBNL3, MATN2, NPAT, CTD-2228K2.5, EPHA3, ZNF507, GNAQ, PMEPA1, CDX2, DMXL1, PPP6R1, ADAMTS9, ARL5A, ZDHHC14, SFXN1, KCNJ2,
DHDDS, STEAP2, PLEKHA6, GGA1, ZBTB7A, FIGN, TACC1, ANAPC7, KLF16, FBXO10, SHROOM4, GABRA6, ELK4, INO80D, ZCCHC14, OSBP2, TRAF3, ASF1A, SPOCK2, ISY1-RAB43, SPTLC2, IRF2BP2, BRWD1, ABHD4, NAA15,
PGAP1, LRIG1, FLNB, NCOA2, HMGXB4, DPY19L4, ZBED4, AGRN, TXLNA, GPR153, NHSL2, ST8SIA1, PCGF5, E2F6, NUFIP2, PEAK1, TBC1D5, PHF12, GRIN2A, RAP1GAP2, SGIP1, ARHGEF40, NIPBL, FZD5, PHLDB1,
PPM1L, PHEX, DYNC1LI2, IDE, SLC19A2, UCK2, TBC1D13, GRSF1, NR5A2, BEND3, EFHD2, LDLRAD4, SIRT1, BMP3, ALG9, DRAXIN, SNX16, ADIPOR2, N4BP1, LHX4, ANKS1B, ITGA11, MED12L, SLC1A4, CACNA1E,
PCDHA10, SLC27A1, FAM135B, KCNB1, DYRK2, NKAIN2, JPH1, XKR7, DESI2, MGAT4A, TMEM259, GNL1, MLLT3, AKT3, SORL1, PTAR1, FAF2, RILPL1, SLC9A6, SLC6A2, MXD4, FMNL2, PDE2A, STK39, VANGL1,
ABCA2, YTHDF3, GPR173, TMED3, SAMD4B, CREB1, TAL1, OTUD1, SAR1B, GPC4, PDE5A, EBF1, ZBTB17, EBF3, FSTL4, GNS, OTUD4, MAPK10, ZBTB34, PNN, WWC3, USP47, PCDH19, CBFB, KDM5A,
TMED8, TSN, GGPS1, ZNF618, RYBP, ZFAND3, PCDHA1, ZDHHC3, CARHSP1, RHBDL3, EPG5, KCNK3, RAD54L2, SEMA6C, FUBP1, HS1BP3, RAB10, NR2C2, RNF11, ILDR2, EPC1, DNASE2, PCDHA7, GATAD2B, PRDM2,
SH3KBP1, BPNT2, MECOM, UBE2W, KATNIP, CBLL1, CUL5, GRID1, ENTPD5, PCDHAC1, SYNPO2, PGPEP1, MLLT1, WNK1, RBMS2, RAB11A, ERMP1, MARCHF8, TJP1, THEM6, PSMD5, PLD1, HOOK3, ITGA3, CACNB2,
FARP1, DNAAF9, BTBD10, SREK1IP1, SCML4, KLHL42, STAG2, CCDC6, KCTD5, TTC9, STAC, GORASP1, DCUN1D5, RAB2A, GID8, DIAPH1, CADM1, ADGRL1, FRMD4A, CPPED1, ABCA1, NXF1, SLC35A3, DTX4, SKI,
CLMN, SLC25A1, CCDC50, NEUROD1, STK4, CD276, DCUN1D2, PLAGL2, BACH2, MAP1B, SP9, ALS2, PCDHA9, ITGAE, DZIP1, RCC2, UBE3A, ETNK2, PDIK1L, OSBPL6, KLHL28, KCTD7, DCTN4, EFNA5, BRD4,
PPP6R2, RAB11FIP4, ETF1, ZNF283, STON2, EHD1, EPHA7, TUBG1, ASXL2, KIF21B, RBM12, NAV1, AR, ZBTB7C, POU2F1, AAK1, BCAT1, CEBPG, NFAT5, MYO1C, RBM20, ZNF710, SGMS2, L2HGDH, TMEM181,
SH3GLB1, CHD7, ARFGEF2, EPHB4, TOB2, EXTL3, OSBPL11, OPRK1, CAMTA2, SLC7A8, CHMP2B, GAREM1, BAZ2B, ARRB1, RAVER2, PIKFYVE, DPH3, TSPOAP1, NAV2, ADGRA2, STIMATE, GMFB, CLIP1, RB1CC1, MARK1,
C2orf68, NLGN4X, TATDN2, DST, KCNJ12, PRPF40A, MID1, SYNCRIP, TXNDC5, TMCC3, LZTS1, SPTY2D1, RUFY2, GSK3B, USP24, SART3, FBXO31, GOLM2, UGGT1, CADPS, HTR2C, MDC1, WDFY3, EYA3, SCUBE3,
ARHGAP19-SLIT1, VMP1, PDE7A, MAP2K6, GNAI2, PLEKHA3, ZNF609, PURA, ISG20L2, DGAT2, ONECUT2, DMD, GDPD5, EBF2, GUCD1, EN2, BMPR1B, TBC1D16, TPCN1, GPRIN3, LARP1, ROCK2, CNTN3, HIPK2, ZDHHC17,
POGK, SPRTN, PDE10A, NACC2, SUB1, NEMP1, PABIR1, DHX36, NAV3, NRG2, ETV1, RGS9, PCCB, GPR85, DUSP6, CERT1, CNOT2, IST1, EEA1, IPMK, ABR, NACC1, DIP2B, MECP2, SREBF2,
ZBTB7B, MGA, PARP8, UBE2I, ATAD2B, FSTL3, ZDHHC7, CDCA7, GNAI3, HS2ST1, WIPF1, DEPTOR, CEP350, TMOD1, SEMA6A, SMCR8, TP53INP1, VSIG10, TFDP2, EMC3, FHIP1A, BAG5, TMEM170B, ANKRD13C, PCDHA4,
NATD1, BACE1, NFASC, GDAP1L1, WNK3, NMT1, OTUD3, MYO9A, PCDH17, SCN2B, TNKS, ABHD18, JAKMIP3, MACF1, SNX2, PPTC7, SMYD5, HRH1, GSS, ENAH, MTMR12, RAP1A, TLL1, CLIP3, SIK1,
LCP1, RAB4A, SP3, ERF, STYX, CPNE5, DPY19L3, PCDHA3, CELSR3, EMX1, ZNF652, KIF26B, EMD

microRNA family: miR-124-3p.1 (seed AAGGCAC)
Members: hsa-miR-124-3p.1 UAAGGCACGCGGUGAAUGCC
